# polycystic liver disease

Organism: Saccharomyces cerevisiae S288C
Source: Alliance of Genome Resources disease annotations
Evidence codes: IEA electronic annotation

A liver disease that is characterized by the presence of multiple cysts located in the liver.

Associated genes (2):
- ROT2 (glucan 1,3-alpha-glucosidase ROT2): implicated via orthology, IEA based on GANAB (Hsa)
- GTB1 (Gtb1p): implicated via orthology, IEA based on Prkcsh (Mmu)

Further genes annotated to more specific terms (3):
ALG8, SEC63, HDA1

Identifier: DOID:0050770
Synonyms: congenital cystic disease of liver; congenital cystic liver disease; congenital hepatic cyst; fibrocystic liver disease
Parent terms: is a autosomal dominant disease; is a liver disease; is a Cysts
Child terms with annotated genes: polycystic liver disease 2 (1); polycystic liver disease 3 (1); polycystic liver disease 1 (2)
